Chronic Airflow Obstruction
Homo sapiens, DisGeNET, curated associations

UMLS: C1527303
Class: Disease or Syndrome

Associated genes (33):
- KLF5 (KLF transcription factor 5): score 0.30; CTD; 1 papers
- CD8A (CD8 subunit alpha): score 0.30; CTD; 1 papers
- CYP1A1 (cytochrome P450 family 1 subfamily A member 1): score 0.30; CTD; 1 papers
- CYP1A2 (cytochrome P450 family 1 subfamily A member 2): score 0.30; CTD; 1 papers
- DSP (desmoplakin): score 0.30; CTD; 1 papers
- ELN (elastin): score 0.30; CTD; 1 papers
- EPHX1 (epoxide hydrolase 1): score 0.30; CTD; 1 papers
- FOXO3 (forkhead box O3): score 0.30; CTD; 1 papers
- CXCL1 (C-X-C motif chemokine ligand 1): score 0.30; CTD; 1 papers
- CXCL2 (C-X-C motif chemokine ligand 2): score 0.30; CTD; 1 papers
- HDAC2 (histone deacetylase 2): score 0.30; CTD; 2 papers
- HMOX1 (heme oxygenase 1): score 0.30; CTD; 0 papers
- HTR2A (5-hydroxytryptamine receptor 2A): score 0.30; CTD; 1 papers
- IL6 (interleukin 6): score 0.30; CTD; 1 papers
- CXCL8 (C-X-C motif chemokine ligand 8): score 0.30; CTD; 3 papers
- MMP1 (matrix metallopeptidase 1): score 0.30; CTD; 0 papers
- MMP9 (matrix metallopeptidase 9): score 0.30; CTD; 1 papers
- MMP14 (matrix metallopeptidase 14): score 0.30; CTD; 1 papers
- NOS2 (nitric oxide synthase 2): score 0.30; CTD; 1 papers
- NOS3 (nitric oxide synthase 3): score 0.30; CTD; 1 papers
- SERPINA1 (serpin family A member 1): score 0.30; CTD; 2 papers
- SFTPD (surfactant protein D): score 0.30; CTD; 1 papers
- SOD3 (superoxide dismutase 3): score 0.30; CTD; 2 papers
- TGFB1 (transforming growth factor beta 1): score 0.30; CTD; 1 papers
- TNF (tumor necrosis factor): score 0.30; CTD; 2 papers
- TNNT2 (troponin T2, cardiac type): score 0.30; CTD; 1 papers
- TP53 (tumor protein p53): score 0.30; CTD; 1 papers
- FAM13A (family with sequence similarity 13 member A): score 0.30; CTD; 2 papers
- RAPGEF3 (Rap guanine nucleotide exchange factor 3): score 0.30; CTD; 1 papers
- MTCL1 (microtubule crosslinking factor 1): score 0.30; CTD; 1 papers
- TRPV4 (transient receptor potential cation channel subfamily V member 4): score 0.30; CTD; 1 papers
- EEFSEC (eukaryotic elongation factor, selenocysteine-tRNA specific): score 0.30; CTD; 1 papers
- MIR218-2 (microRNA 218-2): score 0.30; CTD; 1 papers
